Organism: Homo sapiens
Source: miEAA, NPInter mature

microRNAs (8):
hsa-miR-543, hsa-miR-181b-3p, hsa-miR-212-5p, hsa-miR-4262, hsa-miR-613, hsa-miR-338-3p, hsa-miR-493-5p, hsa-miR-7-2-3p

microRNA set: AC107081.5
